GO term: pentose-phosphate shunt, oxidative branch
Species: Escherichia coli K-12
Database: Gene Ontology annotations
Description: The branch of the pentose-phosphate shunt which involves the oxidation of glucose 6-P and produces ribulose 5-P, reduced NADP+ and carbon dioxide (CO2).
Identifier: GO:0009051
Synonyms: oxidative branch, pentose pathway; oxidative pentose phosphate pathway; pentose phosphate pathway, oxidative branch; pentose phosphate shunt, oxidative branch; pentose-phosphate pathway, oxidative branch
Parent terms: is a NADPH regeneration; is a carbohydrate derivative metabolic process; part of pentose-phosphate shunt
Aspect: biological process
Evidence codes: IBA biological aspect of ancestor; IEA electronic annotation

Genes annotated directly (3):
- gnd (6-phosphogluconate dehydrogenase, decarboxylating): involved in, IBA
- zwf (NADP(+)-dependent glucose-6-phosphate dehydrogenase): involved in, IBA
- pgl (6-phosphogluconolactonase): involved in, IEA
